Organism: Danio rerio
Source: ZFIN single-gene phenotypes, by affected structure or process
Aspect: zebrafish anatomy

Genes whose perturbation gives this phenotype (3):
- thpo (thrombopoietin): (cell population proliferation decreased process quality) thpo<szy6/szy6>; la2Tg (AB) ZDB-PUB-220528-5
- mpl (MPL proto-oncogene, thrombopoietin receptor): (cell population proliferation decreased occurrence) mpl<sm10/sm10>; la2Tg ZDB-PUB-161105-10
- gp9 (glycoprotein IX platelet): (cell population proliferation decreased process quality) gp9<sm17/sm17>; la2Tg ZDB-PUB-210820-1

Phenotype: thromboblast
A progenitor cell of the thrombocyte, a nucleated blood cell involved in coagulation typically seen in birds and other non-mammalian vertebrates.
Identifier: ZFA:0009351
Synonyms: thromboblasts
Parent terms: is a anatomical entity; is a myeloid lineage restricted progenitor cell
